small-subunit processome assembly
Gallus gallus, Gene Ontology annotations

The aggregation, arrangement and bonding together of proteins and RNA molecules to form a small-subunit processome.

Identifier: GO:0034462
Synonyms: small subunit processome assembly; SSU processome assembly
Parent terms: is a protein-RNA complex assembly; part of cytosolic small ribosomal subunit assembly
Aspect: biological process
Evidence codes: IEA electronic annotation

Genes annotated directly (2):
- PRKDC (protein kinase, DNA-activated, catalytic polypeptide): involved in, IEA
- XRCC5 (X-ray repair cross complementing 5): involved in, IEA
